Organism: Macaca mulatta
Source: Gene Ontology annotations
Aspect: biological process
Evidence codes: IEA electronic annotation

Genes annotated directly (2):
- RAD51 (RAD51 recombinase): involved in, IEA
- BRCA2 (BRCA2 DNA repair associated): involved in, IEA

GO term: mitotic recombination-dependent replication fork processing
Replication fork processing that includes recombination between DNA near the arrested fork and homologous sequences. Proteins involved in homologous recombination are required for replication restart.
Identifier: GO:1990426
Synonyms: homologous recombination-dependent replication fork processing; mitotic recombination involved in collapsed replication fork processing; mitotic recombination involved in recovery from replication fork arrest; mitotic recombination involved in recovery from replication fork stalling
Parent terms: is a replication fork processing; is a mitotic DNA replication maintenance of fidelity
